# PMC9301135-DataSheet1.xlsx-down Genes After TF pertrubatio-Unnamed 3

Organism: Homo sapiens
Source: Enrichr library Rummagene signatures
Set type: gene sets mined from supplementary tables of open-access papers
Resource: https://rummagene.com/

Labelled down (214):
PTGES3L, KLF3, DLG4, SESN1, EMB, PDE2A, UGT2B10, AKAP7, SPP2, SEPTIN1, TMEM53, UBL4B, PPP2R1B, NOD1, GPR34, PCDHA11, UBR5, USP28, NRP1, ETF1, SLC18B1, ACTR3, CYBB, PPP6R1, CDC26,
IPO8, ACTG2, HSPA12B, UGT2B11, ABCG2, TRHDE, CDH10, KCTD4, EPM2A, RGS2, IGFBP4, ANKRD2, PHYHIP, TLE6, LAPTM4A, RPS12, NCKAP5L, UGT2B17, RASGRP1, UBASH3B, ERGIC2, PGM2L1, IL7R, CD55, PIDD1,
NSG2, LRRC47, SH3BGRL2, PSMD10, ESR1, NSUN6, SLAMF6, KIF3B, UGT2B4, ADAMTS6, ADAMTS8, SLC25A46, OVGP1, NEURL3, BTD, ARHGEF10, PEX1, PCGF2, TAFA1, ATP4A, NCF1C, IQCE, SLC39A13, GPR155, CUL9,
EVL, LRRC19, LCLAT1, PTGER2, XDH, NCF1B, BRINP2, ZBTB18, PDGFRL, PPP6C, DAPL1, ERP27, CSNK1G2, CD209, SLC1A3, DNER, CCR6, TENT5C, DCXR, DUSP6, DGKA, CCK, APEH, PPHLN1, HACL1,
CHCHD5, SUSD1, TADA2A, MYH2, PLEKHG6, ATP5MC2, SLC7A2, TMEM120B, HTR6, ABTB3, STXBP5L, KCTD1, ANAPC4, MLPH, SPSB1, NIPAL3, DPH5, COCH, MFAP1, BACH2, TDRP, BTLA, PRRG4, CAPN3, INPP5F,
FRK, PDP1, GPR83, PIK3R5, PPM1F, TNFRSF25, CYRIA, SRGAP1, MTSS1, EXOG, SLC51A, UGCG, KLK9, FAM135A, CCDC51, FAM3A, SALL2, ITGA4, UGT2B7, ANTKMT, NIPAL1, UGT2B15, KCNJ3, KRT23, BCL2,
NACA, NRDE2, NCF1, PPP1R14B, SSBP2, FGFRL1, LRIG1, ATP1A4, GPATCH1, ID3, ITIH5, SIX2, CIC, GPR15, SLC31A2, SMG9, IRF6, CD28, EPHX1, SLC25A33, LCA5, EGLN3, MGST2, SELL, SNAP25,
HNRNPLL, ST8SIA6, UGT2B28, FILIP1L, THSD7A, CALHM5, NRN1, SEL1L3, SLC4A7, CD200, DBP, CARD6, F2RL1, NUP58, CCR7, SLC7A11, TUBB2B, ITGA6, RBM42, ZNF250, EXOC1, LRRTM2, TMEM64, PAPPA2, SPAG7,
HLA-DOB, ZNF879, BCL9L, IFT88, RNF17, TBCA, PPP1R42, TRMT2B, MEX3B, FZD1, TPPP3, CD9, NDUFB6, CEP126

Study: PMC9301135
